Organism: Drosophila melanogaster
Source: Alliance of Genome Resources curated wild-type expression

Genes expressed here (1):
- Octbeta1R (Octopamine beta1 receptor): (P-stage, in situ reporter) PMID:31681838

Structure: antennal lobe lateral commissural pioneer interneuron
Antennal lobe commissural pioneer interneuron (cPIN) that forms dendrites in a relatively lateral region of the antennal lobe (Kaur et al., 2019). It begins to form a commissure at around 1 h after pupa formation and this commissure is distinct from that of the medial CPINs (Kaur et al., 2019).
Identifier: FBbt:00052564
Synonyms: antennal lobe lateral cPIN
Parent terms: is a antennal lobe commissural pioneer interneuron
